# urate catabolic process

Organism: Rattus norvegicus
Source: Gene Ontology annotations
Aspect: biological process
Evidence codes: IBA biological aspect of ancestor; IDA direct assay; IEA electronic annotation; ISO sequence orthology

The chemical reactions and pathways resulting in the breakdown of urate, the anion of uric acid, 2,6,8-trioxypurine.

Genes annotated directly (3):
- Uox (urate oxidase): involved in, IDA PMID:1520291; IBA; IEA
- Urad (ureidoimidazoline (2-oxo-4-hydroxy-4-carboxy-5-) decarboxylase): involved in, IEA; ISO
- Urah (urate (5-hydroxyiso-) hydrolase): involved in, IEA

Identifier: GO:0019628
Synonyms: urate breakdown; urate catabolism; urate degradation; uric acid catabolic process
Parent terms: is a small molecule catabolic process; is a urate metabolic process; is a purine-containing compound catabolic process
